Relations of Homo sapiens ZBTB46 in curated interaction databases, through Pathway Commons

ZBTB46 interacts with AP2A1 (IntAct/BioGRID) [PMID 26186194, 28514442, 33961781]; AP2A2 (IntAct/BioGRID) [PMID 26186194, 28514442, 33961781]; ASB3 (BioGRID) [PMID 33961781]; BTRC (IntAct/BioGRID) [PMID 26186194, 28514442, 33961781]; CHD4 (BioGRID) [PMID 33961781]; CUL1 (IntAct/BioGRID) [PMID 21145461]; DDX23 (BioGRID) [PMID 26186194]; DESI1 (BioGRID) [PMID 22370726]; EHMT1 (IntAct/BioGRID) [PMID 26186194, 28514442, 33961781]; EHMT2 (IntAct/BioGRID) [PMID 26186194, 28514442, 33961781]; ELAVL1 (BioGRID) [PMID 19322201]; FBXL17 (IntAct/BioGRID) [PMID 26186194, 28514442, 33961781]; FBXO21 (BioGRID) [PMID 26186194]; FBXW11 (IntAct/BioGRID) [PMID 26186194, 28514442]; GATAD2A (IntAct/BioGRID) [PMID 26186194, 28514442, 33961781]; GATAD2B (IntAct/BioGRID) [PMID 26186194, 28514442, 33961781]; HNRNPL (BioGRID) [PMID 28611215]; MBD3 (IntAct/BioGRID) [PMID 26186194, 28514442, 33961781]; MTA1 (IntAct/BioGRID) [PMID 26186194, 28514442, 33961781]; PRPF8 (BioGRID) [PMID 26186194]; RGPD5 (BioGRID) [PMID 26186194]; RGPD6 (BioGRID) [PMID 26186194]; SNRNP200 (IntAct/BioGRID) [PMID 28514442]; SUFU (IntAct/BioGRID) [PMID 26186194, 28514442]; TRIM25 (BioGRID) [PMID 29117863].
ZBTB46 interacts with VIRMA (BioGRID) [PMID 29507755]; WIZ (IntAct/BioGRID) [PMID 26186194, 28514442, 33961781]; ZBTB10 (IntAct/BioGRID) [PMID 26186194, 28514442, 33961781]; ZNF318 (BioGRID) [PMID 26186194].